# subtelomeric heterochromatin formation

Organism: Homo sapiens
Source: Harmonizome dataset GO Biological Process Annotations 2025
Set type: biological process
Association: gene-biological process associations from curated gene annotations
Measurement: association by literature curation

Genes (7):
ATRX, DOT1L, EZH1, EZH2, LRIF1, SIRT2, SIRT6

Link: http://amigo.geneontology.org/amigo/term/GO:0031509
